# ethanol binding

Organism: Drosophila melanogaster
Source: Gene Ontology annotations
Aspect: molecular function
Evidence codes: IDA direct assay

Binding to ethanol, CH(3)-CH(2)-OH.

Shown not to apply (1):
- lush (lush): enables, IDA PMID:14759510

Identifier: GO:0035276
Parent terms: is a anion binding; is a alcohol binding
